Compounds and their targets, DGIdb
Organism: Homo sapiens

META-SIRTINOL: SIRT1 (DTC)
ALTISSIMACOUMARIN E: SIRT1 (DTC)
TENOVIN-1: SIRT1 (DTC); AR (DTC)
SALERMIDE: SIRT1 (DTC); SIRT2 (DTC)
SRT3025: SIRT1 (TTD)
SRT2379: SIRT1 (TTD)
PMID25435179-Compound-WO2012106509Tenovin-6: SIRT1 (TTD)
PMID25435179-Compound-WO2012106509CAY10602: SIRT1 (TTD)
SEN-196: SIRT1 (TTD)
PMID25435179-Compound-WO2012106509Salermide: SIRT1 (TTD)
SRT-2104: SIRT1 (activator; ChEMBL)
SIRT1 ACTIVATOR 3: SIRT1 (activator; GuideToPharmacology)
SRT1720: SIRT1 (activator; GuideToPharmacology)
SRT2104: SIRT1 (activator; GuideToPharmacology, TTD)
EX-527: SIRT1 (inhibitor; ChEMBL)
COMPOUND 17 [PMID: 23570514]: SIRT1 (inhibitor; GuideToPharmacology); SIRT3 (inhibitor; GuideToPharmacology); SIRT2 (inhibitor; GuideToPharmacology)
SELISISTAT: SIRT1 (inhibitor; GuideToPharmacology, TdgClinicalTrial)
3-(2-AZIDOETHYL)THIOPHENE: SIRT2 (DTC)
PAULLONE: SIRT2 (DTC)
TENOVIN-6: SIRT2 (DTC); SIRT1 (DTC)
US9359293, TA: SIRT2 (TTD)
AC1LFGWU: SIRT2 (TTD)
BDBM50363780: SIRT2 (TTD)
ZINC915379: SIRT2 (TTD)
US9359293, TB: SIRT2 (TTD)
BDBM50363773: SIRT2 (TTD)
AC1LOJYQ: SIRT2 (TTD)
US9359293, TM: SIRT2 (TTD)
BDBM50363782: SIRT2 (TTD)
COMPOUND 86 [PMID: 26982234]: SIRT2 (inhibitor; GuideToPharmacology)
AGK2: SIRT2 (inhibitor; GuideToPharmacology)
4-METHYLNICOTINAMIDE: SIRT3 (DTC)
NIACINAMIDE: SIRT3 (DTC); SIRT1 (DTC); PARP1 (TTD)
GNF-PF-1720: SIRT5 (DTC)
COMPOUND 2 [MAURER ET AL., 2012]: SIRT5 (inhibitor; GuideToPharmacology)
AKK(THIOAC)LM21: SIRT6 (inhibitor; GuideToPharmacology)
MDL-800: SIRT6 (modulator; GuideToPharmacology)
COMPOUND 14I [PMID: 37204466]: SKP2 (inhibitor; GuideToPharmacology)
XBP1-US/XBP1-SP/CD138/CS1 MULTIPEPTIDE VACCINE PVX-410: SLAMF7 (TTD)
CS1-CAR T Therapy: SLAMF7 (TTD)
